hsa-miR-601
Homo sapiens, Enrichr library TargetScan microRNA 2017

Set type: predicted targets of a microRNA
Resource: http://www.targetscan.org/

Genes (1318):
AAK1, ABAT, ABCB10, ABCB11, ABCB8, ABCC6, ABCG4, ABHD15, ABHD2, ABT1, ACADSB, ACAP2, ACBD5, ACP1, ACTBL2, ADAM11, ADAM8, ADGRB1, ADGRG5, ADM2, ADORA3, AEBP2, AFF2, AFF4, AGFG1,
AHCTF1, AHCYL2, AHR, AHRR, AICDA, AK5, AKAP19, AKAP6, AKNA, AKR1B15, ALAD, ALCAM, ALDH1L2, ALDH3A1, ALDH3B1, ALDH3B2, ALDH5A1, ALDH7A1, ALG10, ALG10B, ALG9, ALS2, ALX4, AMER1, AMIGO2,
AMMECR1, AMOT, ANK1, ANK2, ANKHD1-EIF4EBP3, ANKIB1, ANKRD13B, ANKRD31, ANKRD33B, ANKRD34C, ANKRD6, ANO4, ANTXR2, APH1B, APMAP, APOL6, APOO, APPBP2, AQP1, AREL1, ARF1, ARHGAP19, ARHGAP26, ARHGAP28, ARHGAP29,
ARHGAP31, ARHGAP42, ARHGEF25, ARHGEF37, ARHGEF6, ARHGEF7, ARL17A, ARL8B, ARMC5, ARNT2, ARRB1, ARRDC4, ARSB, ASB11, ASF1A, ASPH, ATAT1, ATF7, ATP10B, ATP10D, ATP11C, ATP1B4, ATP2B3, ATP2B4, ATP5IF1,
ATP6AP1, ATP7A, ATP8B3, ATP9A, ATRX, ATXN7L1, B3GALT2, B3GNT5, B3GNT9, B4GALT6, BAG1, BCAP29, BCDIN3D, BCL2L2, BDH2, BEAN1, BEST3, BFSP1, BHLHE22, BHMT, BICDL1, BLOC1S4, BMPR2, BMS1, BNIP3L,
BPIFB1, BPNT2, BRD2, BRD4, BRD9, BTBD7, BTBD9, BTN3A2, C11orf87, C15orf62, C19orf44, C1orf21, C1orf74, C1QC, C1QL3, C4orf46, CA13, CA2, CABLES1, CABLES2, CACNA1E, CACNG8, CADM2, CADM4, CADPS,
CALCRL, CALU, CAMK2A, CANX, CAPN6, CARD10, CASP3, CATSPERT, CBFA2T2, CBL, CBX2, CCBE1, CCDC141, CCDC186, CCDC198, CCDC86, CCDC87, CCDC9B, CCNF, CCNG2, CCSER2, CD109, CD28, CD2AP, CD4,
CD5L, CD80, CDC42BPB, CDC73, CDCA4, CDCA7L, CDCP1, CDHR1, CDHR3, CDIP1, CDK19, CDRT4, CDX1, CEBPE, CELF1, CELF2, CENPF, CEP135, CEP43, CEP44, CEP85L, CERS2, CFAP44, CFLAR, CHCHD1,
CHCHD10, CHD2, CHIC1, CHML, CHST6, CILP2, CIT, CLASP1, CLASP2, CLDN2, CLEC17A, CLHC1, CLINT1, CLMN, CLMP, CLN8, CLP1, CLPTM1, CMTM4, CMTM6, CNGA3, CNIH3, CNKSR2, CNNM2, CNOT2,
CNTNAP2, COCH, COG6, COL4A2, COL5A2, COLGALT2, COMMD6, COPB2, COPS8, COQ10B, COX15, CPAP, CPPED1, CR2, CRAMP1, CREB3L2, CREB5, CREBBP, CREBL2, CREBZF, CRIPT, CRLF3, CRTAC1, CRTC3, CRX,
CRY2, CSF2RB, CSNK2A2, CSRNP1, CSRP1, CST9, CTCFL, CTPS1, CUL3, CUX1, CX3CR1, CXADR, CXCL12, CXCL9, CYB561, CYBB, CYBC1, CYCSP5, CYLD, CYP27C1, CYP2B6, CYP2S1, CYP39A1, CYP4F3, CYP4V2,
CYTH3, DBX2, DCAF10, DCAF12, DCAF16, DCAF17, DCDC2, DCP1A, DCP2, DCTN4, DCX, DDA1, DDB1, DDHD2, DEFB132, DELE1, DENND11, DENND5B, DHRS3, DIRAS2, DIXDC1, DKK2, DLGAP1, DLGAP2, DMXL2,
DNAJC18, DNAJC5, DNAJC6, DNAJC9, DNAL1, DNASE1L1, DNMBP, DOT1L, DPH2, DST, DTWD1, DTWD2, DTX4, DUSP16, DUSP19, DUSP4, DUSP5, DYRK1A, E2F2, ECM2, ECPAS, EEA1, EEF1E1, EFNA3, EFNA4,
EFNA5, EIF2B3, EIF4EBP3, ELAPOR2, ELAVL1, ELK4, ELMO1, ELOA, EMB, EMC1, EML1, EML6, ENAH, ENDOD1, ENOX2, ENTPD3, EPG5, EPHA10, EPPIN-WFDC6, ERCC6L2, ERLIN2, ERMAP, ERP27, ERRFI1, ESCO2,
ETNK1, ETV6, EXOC2, EXOC5, EXTL3, EZH1, F9, FAABTP, FAM114A2, FAM117A, FAM120A, FAM120C, FAM124A, FAM131B, FAM135B, FAM13A, FAM13B, FAM161A, FAM219B, FAM241A, FAN1, FARP1, FAXC, FBLN7, FBRSL1,
FBXO22, FBXO3, FBXO32, FBXO40, FBXO41, FBXO42, FBXO48, FBXO9, FEM1C, FGB, FGD1, FHAD1, FHIT, FHL3, FIGN, FKTN, FLRT2, FLT4, FLVCR1, FLYWCH2, FMN1, FMN2, FMNL3, FNIP2, FOXG1,
FOXL2NB, FOXN2, FRMPD4, FRS2, FTO, FYB1, FZD3, FZD4, G3BP2, GAB4, GABRA4, GABRB2, GABRE, GABRR1, GADL1, GALNT6, GAPVD1, GATA4, GATA5, GBE1, GBGT1, GBP1, GBP6, GCK, GCLM,
GCN1, GDAP1, GDAP2, GEN1, GFI1B, GFRA1, GGCX, GID4, GLG1, GLIPR2, GLS, GLUL, GMFB, GNA13, GNB1, GNE, GNGT2, GOLGA2, GOLGA6C, GOLGA6D, GOLGA6L10, GOLGA6L9, GOLGA7B, GOLGA8A, GOLGA8B,
GOPC, GPAT3, GPC6, GPR12, GPR132, GPR155, GPR158, GPRIN2, GPX8, GRAMD1A, GRAMD1B, GRB10, GRIK3, GRIN2A, GRM5, GSE1, GSG1, GSK3B, GSPT2, GTF2A2, GTF3C3, GUCY1A1, H1-7, HCAR1, HCN3,
HDAC6, HDHD2, HEBP1, HECA, HECTD3, HELZ, HEMGN, HEPACAM, HEPHL1, HERC3, HIC2, HIF3A, HLA-DOA, HLA-F, HLF, HM13, HMG20A, HMGCS2, HMGN4, HMX2, HNRNPDL, HOOK1, HOOK3, HPS1, HPSE2,
HR, HSP90AA1, HSPA12A, HSPA9, HYCC1, IBA57, ICA1L, ICMT, IER5, IFT57, IGF1R, IKZF2, IKZF3, IL11RA, IL17RB, IL17REL, IL18RAP, IL1RAP, IL24, IL5RA, IL6ST, ILDR2, INAVA, INO80D, INPP5E,
INSIG1, INSYN2A, IPCEF1, IPO9, IQCE, IQSEC1, IQSEC3, IRAK3, IRF2BPL, IRGQ, ISLR, ISOC1, ITGA2, ITM2C, JAK1, JCAD, JUP, KBTBD13, KCNA1, KCNAB2, KCNG4, KCNJ10, KCNJ12, KCNJ14, KCNK10,
KCNK4, KCNMA1, KCNN3, KCTD11, KCTD16, KCTD2, KCTD21, KDM2B, KDM5A, KDM7A, KHDC4, KHNYN, KIAA0040, KIAA0825, KIF3A, KIF3C, KLHL3, KLHL36, KLHL42, KLK3, KLK6, KMT2A, KPNA1, KPNA6, KRT20,
KRT5, KRT74, KRTAP1-1, KRTAP3-2, KRTAP4-11, KRTAP4-8, KSR1, LACC1, LALBA, LAMC1, LASP1, LAT, LAX1, LBH, LCNL1, LDB3, LDLRAD4, LEMD2, LEPROTL1, LGI2, LHFPL2, LHX1, LIFR, LILRA6, LIN28A,
LIN54, LINC02860, LIPG, LITAF, LMBR1, LMTK1, LONP2, LONRF1, LOXL2, LPAR3, LRFN5, LRIT3, LRP11, LRP4, LRRC15, LRRC55, LRRC58, LRRC59, LRRC8E, LRRCC1, LRTOMT, LURAP1L, LUZP2, LYPD6, LYRM7,
MACC1, MAFB, MANEA, MAP1A, MAP4K2, MAPKAPK3, MARCHF3, MARS2, MASP1, MAST3, MATCAP1, MATN4, MATR3, MAVS, MBNL1, MCMBP, MCOLN2, MCTP2, MDM4, MEAK7, MED12L, MED31, MEF2C, MEX3A, MFAP5,
MGA, MGAT3, MICAL3, MIER1, MIER3, MINAR1, MIPOL1, MITF, MKLN1, MKX, MLPH, MME, MOB3A, MPPED2, MR1, MREG, MRO, MRPL35, MRPL4, MRPL42, MRPS14, MRPS18B, MS4A1, MSTO1, MTMR3,
MTRF1L, MTX3, MXD1, MXRA7, MYH10, MYH15, MYLK4, MYO1C, MYOCD, MYOF, MYOM3, MYT1, NAGA, NAP1L4, NAPEPLD, NAV1, NCALD, NCAM1, NDST1, NDST3, NEBL, NEDD4L, NEFL, NELL2, NEMF,
NEU3, NEUROD4, NEXMIF, NF1, NF2, NFAM1, NFASC, NFAT5, NFE2, NFE2L1, NFIA, NFIB, NFKBIZ, NFS1, NFX1, NFYA, NIBAN2, NIPAL3, NIPSNAP1, NIT1, NKAIN3, NKIRAS1, NKX2-1, NLGN1, NLN,
NME9, NOL6, NPTX1, NR1D2, NR4A3, NR5A2, NRG3, NRIP2, NRSN1, NSD1, NSL1, NSMF, NT5E, NTN1, NTRK2, NTSR1, NUP98, OAS3, ODF2L, OGFOD3, OLIG1, OMD, ONECUT2, ORC4, ORC6,
ORMDL3, OSGIN1, OTUD6B, OXR1, P2RX7, P2RY6, P3H1, PABIR1, PAG1, PAK5, PALM2AKAP2, PAN3, PAPSS1, PAQR4, PARP11, PARVA, PAX8, PBX1, PCDH11X, PCDH11Y, PCDH9, PCGF3, PCSK9, PCYOX1, PCYT2,
PDE1B, PDE2A, PDE4A, PDP2, PDPR, PDZD2, PEBP1, PEDS1, PER1, PEX26, PFKFB2, PGAP1, PGM2L1, PGR, PHC3, PHF14, PHF6, PHKA2, PHLDA1, PHYKPL, PIBF1, PIGM, PIK3C2A, PIK3CD, PIK3IP1,
PIK3R3, PKDREJ, PKLR, PLA1A, PLA2G12A, PLA2G6, PLAC4, PLEKHA1, PLEKHA8, PLEKHG1, PLEKHG4B, PLIN2, PLIN4, PLK4, PLXNA2, PLXNB1, PNMA2, PNMA6A, PNMA8A, PNPO, PNRC2, POLA1, POLH, POLI, POLR1A,
POLR2D, POP4, POTEM, POU2F1, PPIE, PPIP5K1, PPP1R12A, PPP1R12B, PPP1R13B, PPP1R8, PPP1R9B, PPP2R2D, PRDM1, PRDM10, PRELP, PRF1, PRH2, PRKAB2, PRKACB, PRKAR2A, PRLR, PRPSAP2, PRR14L, PRR23A, PRR23B,
PRR27, PRR3, PRRC1, PRRC2B, PRRG1, PSD3, PSG1, PSMA1, PSMA5, PSMB11, PSTPIP2, PTAR1, PTCHD4, PTGES, PTK7, PTP4A1, PTPN11, PTPN18, PTPN20, PTPN3, PTPN9, PTPRE, PTPRT, PURB, PURG,
PVR, PXMP4, R3HDM2, RAB11FIP1, RAB11FIP5, RAB1A, RAB22A, RAB27B, RAB2B, RAB31, RAB3B, RAB4A, RAB8B, RACGAP1, RAG1, RAG2, RANBP10, RANBP9, RAP1GAP2, RAPGEF5, RAPH1, RASAL2, RASD2, RASGRP1, RASGRP3,
RASL10B, RAX, RBBP4, RBBP5, RBM14-RBM4, RBM19, RBM33, RBM38, RBM4, RBM41, RBM43, RBM8A, RDH12, RECK, REEP3, REG4, REST, REXO1L1P, RFFL, RFX5, RGS19, RGS6, RGS9BP, RHBDL3, RHEB,
RHOF, RHOU, RIC1, RICTOR, RIMKLA, RIMOC1, RIMS4, RND3, RNF111, RNF141, RNF169, RNF180, RNF216, RNMT, RO60, RPL28, RPL36A, RPRD1B, RUFY3, RUNX1T1, RUSC1, SAMD14, SAPCD2, SBF1, SBF2,
SBNO1, SCAI, SCFD2, SCN1A, SCN3B, SCN5A, SCRN3, SDHC, SDR16C5, SEC14L3, SEC16B, SEC22A, SEC61A1, SECISBP2, SELENOI, SEMA6D, SEPTIN3, SERPINB9, SESTD1, SETD1B, SFMBT2, SGCD, SGPL1, SGPP1, SGSM1,
SH2B3, SH2D6, SH3BGR, SH3BP2, SH3GL1, SH3PXD2A, SH3RF2, SH3TC2, SHB, SHC4, SHISA6, SIAH3, SIRAL1, SIRPA, SIRT1, SKP1, SLC16A14, SLC17A4, SLC1A4, SLC25A34, SLC25A42, SLC25A47, SLC26A2, SLC2A13, SLC30A7,
SLC31A1, SLC35B4, SLC35E1, SLC35F5, SLC38A1, SLC38A9, SLC39A11, SLC41A1, SLC4A1, SLC4A10, SLC4A4, SLC5A1, SLC6A17, SLC6A3, SLC6A5, SLC6A6, SLC7A11, SLC7A2, SLC9A2, SLC9A5, SLITRK4, SMAD2, SMAD3, SMAD4, SMARCE1,
SMC1A, SMCO3, SMCP, SMCR8, SMPD3, SMYD5, SNAPC3, SNHG28, SNN, SNRK, SNX10, SNX27, SNX29, SNX30, SOBP, SOCS4, SOX11, SP100, SP7, SPATA12, SPATA31E1, SPEF1, SPEF2, SPIN3, SPINT1,
SPOCK2, SPOCK3, SPOPL, SPSB2, SRD5A1, SRGAP2, SRSF2, SRXN1, SSH1, SSR1, ST6GAL1, ST8SIA1, ST8SIA3, ST8SIA4, ST8SIA5, STC1, STK17B, STK40, STMP1, STPG4, STRN, STX17, SUDS3, SUN2, SUPT7L,
SURF4, SV2A, SVBP, SWAP70, SYN3, SYNDIG1L, SYNE1, SYNGR1, SYNGR3, SYNPO2L, SYNRG, SYS1, SYT10, SYT13, SYT4, SYTL4, TACR1, TAF5, TAF5L, TAFA5, TANC2, TANK, TAOK1, TAPT1, TAS1R1,
TASOR, TAX1BP1, TBC1D12, TBC1D20, TBC1D22A, TBC1D24, TBC1D25, TBC1D2B, TBC1D4, TBX18, TBX2, TCEANC2, TCF20, TCF21, TCFL5, TEAD3, TEC, TEDC2, TEF, TENM1, TERF2, TET1, TFCP2L1, THAP12, THBD,
THRSP, THSD7A, TIGAR, TIGD3, TLE1, TM2D2, TM9SF3, TMED9, TMEM106A, TMEM120B, TMEM121B, TMEM132B, TMEM132C, TMEM14B, TMEM14C, TMEM150C, TMEM164, TMEM168, TMEM174, TMEM184B, TMEM191B, TMEM191C, TMEM202, TMEM212, TMEM214,
TMEM229B, TMEM242, TMEM254, TMEM260, TMEM268, TMEM37, TMEM50A, TMEM63C, TMOD2, TMPO, TMPRSS11BNL, TNFRSF1B, TNFSF4, TNFSF8, TNIP3, TNKS, TOMM70, TOR1AIP2, TP53INP1, TP53RK, TPM3, TPP2, TRAF5, TRIM25, TRIM33,
TRIM68, TRMT61A, TRPC5, TRPM8, TSC1, TSPAN11, TSPAN6, TSPAN8, TSTD2, TTC3, TTC39C, TTC8, TTPA, TUBB4A, TULP4, TVP23C-CDRT4, TXLNA, TXNRD3, UAP1, UBE2QL1, UBE3A, UBE3B, UGGT1, UGT3A1, UMODL1,
UNC119B, UNC5C, UPP2, UQCRB, UROC1, USF3, USH1G, USP14, USP25, USP29, USP3, USP31, USP35, USP46, USP53, VASH1, VAX1, VEZT, VMA12, VNN2, VPS53, VSTM4, VWA5B1, WARS1, WDHD1,
WDR47, WDR7, WDR72, WDR87, WIZ, WNT4, WNT5A, WWC1, WWP2, XG, XIAP, XKR7, XPC, XPO4, XTBD1, XYLT1, YES1, YRDC, YWHAZ, ZBED11, ZBTB26, ZBTB33, ZBTB34, ZBTB38, ZBTB39,
ZBTB4, ZBTB44, ZBTB45, ZBTB47, ZBTB7A, ZBTB8A, ZC3H12C, ZC3H7B, ZDHHC17, ZDHHC3, ZFHX4, ZFP14, ZFP3, ZFP30, ZFP41, ZFTRAF1, ZFYVE26, ZFYVE28, ZKSCAN2, ZKSCAN3, ZKSCAN8, ZMAT3, ZMYND11, ZNF106, ZNF146,
ZNF169, ZNF182, ZNF208, ZNF217, ZNF275, ZNF320, ZNF333, ZNF346, ZNF350, ZNF37A, ZNF384, ZNF385A, ZNF410, ZNF416, ZNF449, ZNF48, ZNF480, ZNF512, ZNF532, ZNF562, ZNF580, ZNF585B, ZNF592, ZNF621, ZNF649,
ZNF662, ZNF681, ZNF697, ZNF701, ZNF704, ZNF710, ZNF714, ZNF747, ZNF780B, ZNF793, ZNF805, ZNF81, ZNF829, ZNF83, ZNRF2, ZSCAN20, ZXDA, ZXDB
